# GOMF_G_PROTEIN_COUPLED_RECEPTOR_ACTIVITY

Organism: Mus musculus
Source: MSigDB 2026.2.Mm, GO molecular function

G protein-coupled receptor activity

Members (1882):
Or5b94, Gpr55, Or2n1c, Gprc5a, Or5t7, Mas1, Or51t4, Or10j5, Or14j2, Or5m9, Ffar4, Or3a4, Ccr6, Htr1a, Vmn2r130, Or10a5, Cmklr1, Vipr2, Or6b6, Or7g21, S1pr5, Or51a8, Or4k15b, Or5b24, Or4f56,
Or4a69, Or8d2b, Or2w3b, Or5ac19, Or4c103, Vmn1r179, Vmn1r81, Or2t26, Or1o2, Or7a38, Or52p1, Ffar2, Or6k4, Vmn1r194, Ptger1, Mrgpra2b, Or5d40, Tas2r122, Or4c118, Or8b42, Vmn1r159, Or8g30, Vmn2r19, Or5w15, Or9q2,
Sphk2, Or13c25, Vmn1r51, Or12j2, Tas2r125, Or6c219, Taar7e, Or51aa2, Or10w1, Drd4, Cxcr2, Mchr1, Vmn1r218, Tas1r3, Or5ak25, Or6c76, Or8b12, Or51aa5, Gpr101, Or5a21, Or51q1c, Or11g27, Or2a7, Or10g9, Vmn2r104,
Gpr37, Gabbr2, Or4a70, Or10q3, Or7a41, Gpr68, Or51i1, Npy4r, Gpr63, Vmn2r25, Vmn1r197, Or2ag2, Cckbr, Or52e4, Vmn1r231, Or8h7, Ptgdr2, Vmn1r189, Or10h1b, F2rl2, Vmn1r36, Or2ag20, Rho, Or5b105, Or51l14,
Or55b4, Or56a41, Or5p80, Slc22a22, Or1e25, Tacr2, Or5p50, Or5m11, Mrgprb1, Gm7609, S1pr2, Vmn2r112, Adra1d, Ccr8, Vmn2r78, Vmn2r10, Or6d14, Or10ak14, Ccr1l1, Or6c3, Vmn1r210, Or14j9, Or2h1, Or6c8, Or51s1,
Vmn2r11, Or8b3b, Or5be3, Or51ag1, Vmn1r129, Or52z14, Tas2r118, Vmn1r21, Or4c15b, Or8k32, Gpr65, Or8b55, Vmn1r22, Or10g9b, Vmn1r55, Or2t43, Or10al5, Or14j4, Or5b108, Npbwr1, Gpr37l1, Or51f1d, Or2ag1b, Or8a1b, Or5m13,
Adgrf1, Vmn2r100, Or4e1, Or6c76b, Or2y11, Tas2r124, Or10x4, Vmn1r71, Or9s27, Drd3, Or6s1, Vmn2r37, Gpr85, Vmn2r9, Or8b44, Or51f23b, Vmn1r73, Or2y17, Fpr-rs4, Npffr1, Or5w1b, Or10ac1, Or5d14, Vmn1r229, Ntsr1,
Or2ag18, P2ry14, Adgra1, Or8b12c, Lgr6, Or10k2, Or10w3, Or6c69b, Or1a1b, Trhr, Or14j3, Or10ak16, Or1o4, Vmn1r116, Or1p1c, Taar6, Or6k2, Or8d6, Or2aj6, Or7a39, Cnr1, Vmn1r192, Or8d1, Hrh1, Nmur2,
Ackr4, Or2y8, Vmn1r20, Or6c33, Or10q1b, Or2a5, Mc4r, Or7h8, Or5af2, Or52m2, Or9m2, Ramp1, Or8k25, Or4s2, Gpr161, Or51i2, Hrh3, Gpr17, Or52r1, Or8g36, Or52j3, Vmn1r67, Or2f1b, Vmn2r118, Vmn2r99,
Or5ac22, Vmn1r160, Vmn1r235, Vmn2r14, Or2y3, Or5ak20, Gpr6, Vmn1r80, Adrb3, Or8k37, Or51b6b, Vmn1r237, Grm2, Tacr3, Or8c16, Vmn2r21, Or10v5, Or1e23, Or4c119, Or10a48, Or2ak7, Vmn2r-ps158, Or6c3b, Or11m3, Or4b1,
Or52h7, Or5d43, Vmn2r93, Or5t5, Vmn1r61, Or2ad1, Or10aa1, Or8u10, Pth2r, Or1n2, Vmn2r72, Ackr3, Grpr, Or8k53, Or10n1, Or2f1, Ltb4r1, Or5ac23, Or4k42, Or4c29, Vmn2r106, Smo, Or9g4, Or8s5, Vmn1r170,
Vmn1r76, Or12e14, Or4k48, Or9s15, Or12d13, Or1aa2, Or2y1, Or5h25, Or4c126, Or10ag56, Or6p1, Or7a37, Or10d5, Or2n1, Or52n5, Vmn2r45, Or12k7, Or6c7, Or1e17, Gpr146, Or6c205, Or10u4, Or1j10, Or4p7, Or13p5,
Vmn1r3, Or4p8, Or6c74, Or52n20, Or2bd2, Vmn1r119, Or51e2, Or8j3, Or11h4, Avpr2, Or5d38, Or10c1, Or2w1, Vmn1r40, Or5w20, Vmn1r18, Or4c104, Vmn1r13, Or5w11, Or12e10, Or1d2, Or56a3b, Or1j16, Or52e2, Glp1r,
Vmn1r72, Npy6r, Taar9, Or2a52, Vmn1r50, Or52b2, P2ry2, Vmn1r126, Gpr179, Gpr75, Or10ak9, Or8g23, Htr2c, Or6c6, Vmn1r59, Galr2, Or5w14, Rgr, Or6b2b, Or7a40, Vmn2r91, Or52ab4, Or11g24, Vmn2r101, Or52b3,
Adgrl3, Or5p73, Vmn1r178, Gpr19, Or9r7, Or2l13, Adora2b, Or9k2b, Or1l4, Or4c114, Vmn1r128, Or2aj4, Or52i2, Or2d36, Or6b13, Or6c65, Vmn2r109, Or8g2, Lpar3, Vmn2r124, Or5b123, Adcyap1r1, Vmn1r172, Tas2r129, Vmn1r8,
Vmn1r213, Vmn1r9, Vmn2r30, Or52z13, Or13l2, Or51ai2, Or9k2, Or2n1b, Or10d3, Vmn1r33, Mc2r, Or5h17, Vmn1r63, Or11g7, Gprc5b, Vmn1r37, Or1ad6, Or8k23, Kctd12, Or4c113, Or2j6, Or4k40, Or9i1, Vmn1r53, Or7r1,
Or5c1, Or14j6, Vmn2r83, Vmn1r180, Vmn2r80, Or8g24, Vmn1r115, Npsr1, Or13a25, Or2a25, Vmn1r230, Grm6, Or8j3c, Cckar, Or52b1, Or10j3, Or6c88, Or4c12, Oprd1, Or5as1, Adgre1, Or2t48, Vmn2r38, Or51f2, Ccr10,
Vmn1r94, Adora2a, Or6f1, Vmn1r49, Or12d12, Or4c122, Or8d4, Vmn1r121, Ffar1, Ccr2, Adgrv1, Or10v9, Or8k21, Or8g51, Gpr50, Tas2r102, Vmn1r120, Or2l5, Tas2r108, Or14j10, Vmn2r27, Or2k2, Or9s14, Or8b48, Or11h4b,
Vmn1r68, Or2y6, Or13c7b, Mtnr1b, Or2ag16, Or12d17, Or5b119, Vmn2r103, Or4f14, Or52h1, Or4d1, Or5p61, Galr1, Grm8, Vmn2r50, Or7e170, Npy2r, Or4c35, Or3a10, Or7g31, Or11i1, Vmn1r117, Or4a2, Or10d1b, Vmn1r123,
Or4g17, Or1p1, Vmn1r90, Ptgdr, Vmn1r83, Or2a56, Gpr156, Oprm1, Vmn2r49, Or14p1, Vmn1r227, Sstr4, Or51ac3, Or5g26, Or2ag1, Or6c210, Vmn1r195, Or4f4b, Or4c11b, Or8k38, Or52n4b, Or5o1, Or6c204, Or4f14b, Cysltr1,
Sstr5, Htr1f, Or8k24, Mtnr1a, Vmn2r79, Avpr1b, Or2w6, Or8c18, Or8b4, Gpr39, Or5t9, Or1af1, Or9q1, Or2t49, Or9k7, Or5ac21, Opn3, Gipr, Or51r1, Or8b37, Or5ac24, Vmn1r87, Or5p78, Or7e165, Or4z4,
Vmn2r85, Or7g34, Or12e13, Or5p69, Gpr149, Or8g52, Or52s1, Or8b54, Ppard, Or52x1, Opn1mw, Or4p4, Or5w17, Or52e8b, Mrgpra1, Or5al6, Or5v1, Or7a35, Or5an1, Tas2r126, Or1e35, Or5b96, Or8g4, Tas2r103, Vmn1r219,
Bdkrb2, Or14c40, Vmn1r27, Vmn1r223, Ccr3, Or4c52, Vmn1r104, Adgrf4, Or5ap2, Or6aa1, Gpr33, Gpr139, Gpr15, Or4k44, Tas2r114, Lpar1, Or4x13, Gprc5c, Or13a27, Vmn1r127, Or2g7, Or10d4c, Or4a81, Or2t1, Casr,
Or6z3, Or8c9, Or2y1g, Vmn2r96, Vmn1r19, Or5m12, Gm5127, Or2d4, Or52a24, Vmn1r64, Hrh4, Or4c12b, Or1l8, Or8d23, Vmn2r94, Or51a6, Or52k2, Or4k6, Or6c5, C5ar2, Or4k15, Vmn1r203, Or5p5, Or8g55, Sstr1,
Or7g17, Or9i2, Or51k1, Or5w16, Tpra1, Or5bw2, Adgrg4, Vmn1r52, Gpr88, Vipr1, Or4c101, Or11h6, Vmn1r228, Or52e18, Vmn2r58, Npffr2, Vmn1r48, Or56a4, Hcar2, Or7c19, Or4n4b, Chrm1, Vmn1r173, Or52e3, Or52z15,
Or51v8, Or8h8, Or7g33, Or5g9, Or5d41, Mrgprx2, Or2w2, Or9a4, Or13j1, Or6c203, Or2y14, Or8b52, Or2b2, Or6c5b, Or13a22, Or6d15, Vmn1r85, Or5a3, Or8k35, Or51e1, Or52s19, Or5ak22, Or6c5c, Or1e22, Or5g27,
Or5bs2, Vmn2r40, Or52e7, Or1j18, Or52p2, Or7g12, Or5ac20, Or1x2, Or5al1, Vmn1r185, Tm2d2, Gpr142, Xcr1, Or1s2, Vmn1r46, Or5b12b, Mrgpre, Or10q1, Drd1, Adra1a, Or5w8, Or51a10, Or8g21, Vmn1r177, Gpr174,
Or5t18, Fpr-rs3, Tas2r136, Vmn2r121, Vmn1r89, Or10ag57, Or4f47, Gpr171, Vmn2r111, Or6a2, Or2b4, Npr3, Gpr157, Or5b116, Vmn2r98, Or2d3c, Vmn2r87, Gnrhr, Or52ac1, Or13d1, Vmn1r158, Or2y15, Or5w13, Or8b51, Or4c107,
Taar3, Vmn1r54, Vmn1r31, Vmn2r54, Or51b6, Or7e178, Vmn1r124, Vmn1r212, Or8c11, Or10a49, Or4c15, Taar1, Or2y13, Or4b1b, Or10g7, Or10b1, Rxfp3, Or7d10, Vmn2r18, Or10ad1, Ackr1, Or5p62, Vmn2r56, Vmn2r12, Or2b7,
Or2b2b, Gpr158, Or8s2, Or13a17, Or2h1b, Or8b56, Adgra3, Or6c209, Or5b112, Vmn2r53, Fpr-rs6, Or4k5, Htr1d, Or13p8, Or10ab4, Adgrl4, Or6c66, Vmn1r122, Or51m1, Vmn1r28, Or2w4, Or4c116, Or8b43, Or5al7, Or8j3b,
Sigmar1, Or14c43, Or7a42, Gpr141b, Or6c38, Adgrg7, Or51q1, Gpr182, Or52ab7, Or4d2b, Or13a1, Vmn1r65, Or4k35, Or8b49, Or2d2, Kiss1r, Or5ae1, Or5k16, Vmn1r214, Vmn1r1, Or6c35, Crhr1, Or6c6c, Or5ac17, Or7g30,
Or4x11, Or8g37, Or4d5, Or13c7, Or5p57, Or13a20, Mrgpra6, Vmn2r63, Or10ak12, Or5p59, Or1j17, Or10aa3, Or4a71, Or12e7, Or51k2, Or6d12, Vmn1r152, Or4d2, Or10q12, Avpr1a, Or52e15, Or5bb12, Or4c110, Or2y16, Or8s10,
Or5p6, Vmn2r57, Tas2r144, Taar8c, Or51f1, Or10d5j, Or10a3m, Or5bh3, Adra2b, Or9g19, Or6c211, Or2m13, Or4a77, Ptafr, Grm7, Or51a5, Vmn2r117, Or2t47, Vmn1r74, Rxfp2, Or5h22, Or13p3, Or4n4, Gpr84, Vmn2r36,
Vmn1r215, Vmn2r86, Or56b35, Or8u8, Or10p1, Or10ag58, Or4k45, Vmn1r60, Or52e5, Or10h28, Or6c68, Vmn2r74, Vmn2r16, Vmn1r75, Mc3r, Or52s6, Vmn2r2, Or1j13, Or5b106, Or2c1, Fshr, Or14a256, Or11n2, Or1a1, Or5t15,
Vmn1r193, Or6c215, Or2y1e, Or1o1, Gpr34, Tas2r121, Or7e173, Or52ad1, Vmn2r60, Or51a7, Vmn2r15, Or14c41, Gpr151, Or6c66b, Or56b1b, Vmn1r41, Vmn2r32, Vmn1r125, Or4k15c, Or9i1b, Or2a14, Or4c125, Or4k77, Or4c117, Or9m1b,
Or4c10b, Vmn1r69, Or10al4, Vmn1r34, Or4g16, Or8d1b, Or4c106, Opn1sw, Vmn1r88, Hcrtr2, Or14j5, Or10al6, Or7g19, Vmn1r224, Or14j7, Tas2r131, Or51h1, Tas2r123, Or2ag2b, Or2t44, Or5d47, Or6n1, Or2a12, Taar8b, Gpr62,
Or8g35, Or52a5, Gpr152, Or5b121, P2ry10b, Lpar4, Or8b1, Or1j4, Vmn1r142, Or1e32, Or1e31, Or52h2, Vmn1r103, Vmn1r11, Or2at1, Or4d10c, Or2av9, Tacr1, Or5ak24, Tas2r130, Or10g6, Grm4, Or52e19, Or10p22, Vmn2r47,
Or5b98, Or12k8, Vmn2r24, Tas2r120, Or8c17, Mrgpra4, Vmn2r35, Or2at4, Gpr45, Or9a7, Gabrb1, Or6c213, Or4c11, Gpr12, Taar8a, Or10j7, Lpar6, Or8d2, Or10h1, Or4a68, Gpr25, Or8k1, Or6c69c, Ghrhr, Crhr2,
Or9e1, Or5b113, Or1j12, Or13a21, Or4a78, Or8h6, Or12d2, Or2v1, Or2y1c, Vmn2r105, Tas2r137, Or14c44, Vmn2r88, Vmn2r48, Or8k39, Or5d44, Or8b12i, Vmn2r8, Or8k22, Ntsr2, Or56b34, Gper1, Qrfprl, Or1f12, Or10a3b,
Or2ag17, F2r, Or13a18, Or1e16, Or4k36, Or2z2, Or52n3, Gpr21, Gprc6a, Or5ar1, Or51ah3, Or6d13, Or5p1, Or5k3, Or5b21, Or5d45, P2ry4, Or2b11, Or10x1, Or10ag52, Or7e175, Or6c70, Or8i2, Vmn1r217, Or52r1c,
Hpgd, Or6c1b, Prlhr, Or10ag59, Or2n1e, Fpr2, Or2t35, Or4k37, Adrb1, Vmn2r23, Or14c46, Or2t45, Mrgprg, Or5b102, Or2r3, Prokr1, Or2w1b, Vmn1r47, Or2h15, Vmn1r30, Oprl1, Vmn1r43, Celsr1, Or4k52, Vmn1r10,
Or14a257, Or1j14, Or7g32, Adgrg2, Or2t29, Or56a3, Vmn2r29, Or4c124, Or52z1, Or8g54, Or5p64, Or4m1, Vmn1r181, Vmn2r4, Or12k5, Or52r1b, Adgrf3, Or5p53, Or4a75, Or4f7, Or4f59, Or4l1, Or7a36, Or8b101, Or7e169,
Or1e1, Or5p72, Or7g28, Vmn2r33, Drd5, Or8k27, Or8b46, Or9s13, Or4a66, Or5aq6, Or5d39, Or5v1b, Adgrf2, Or12j4, Or4d11, Ednrb, Or1j20, Or52w1, Or2o1, Or52d1, Or5b104, Or6c207, Vmn1r57, Ccrl2, Gpr119,
Or2ag12, Or8c15, Or7g22, Or13c7d, Adora3, Vmn1r77, Or5j3, Ccr4, Or8b9, Or2w3, Or9g4b, Or14j8, Or8g2b, Or51p1, Or9m1, Or52ae7, Or14j1, Or5b118, Or10ab5, Tas2r115, Chrm5, Or5m10b, Celsr2, Or10g3b, Tas2r143,
Or10ag54, Cysltr2, Or5b124, Vmn1r58, Vmn2r65, Agtrap, Htr5a, Or13a24, Or4a47, Or1l4b, Ltb4r2, Or5h18, Vmn1r86, Or10d1c, Tas2r106, Chrm4, Or2ag19, Vmn1r101, Or4f57, Or5g29, Tas1r1, Vmn1r168, Or52n4, Or7g25, Or5w18,
Or11q2, Tas2r135, Oprk1, Or5j1, Ccr9, Vmn2r31, Tas2r110, Or4c112, Or6c216, Or8b36, Npy5r, Htr6, Or8c8, Or1i2, Or5p79, Or12e9, Gabbr1, Or9s23, Or9g3, Or9g8, Or6c8b, S1pr1, Or5p63, Or4k49, Vmn1r42,
Or5k8, Vmn1r184, Vmn1r236, Or3a1b, Vmn1r233, Or5m13b, Vmn2r22, Or9i14, Or5d36, Or8k41, Or7g20, Or6c1, Crcp, Vmn2r3, Vmn1r6, Vmn2r66, Adra2a, Or1j15, Cxcr3, Or4a73, Tas2r139, Or5m3b, Adgrd1, Gpr141, Chrm2,
Or7e176, Mrgprb4, Or13g1, Or8s8, Qrfpr, Or1j1, P2ry1, Or51b17, Or5w19, Nmbr, Vmn1r17, Or51f23, Or8k3b, Or4d10, Or5p60, Or4c1, Ptger3, Gm50457, Or2h2c, Cxcr5, Vmn1r191, Or2b28, Or6c202, Vmn1r211, Or6c2b,
Or1e19, Mrgpra9, Adora1, Or8k17, Nmur1, Gpbar1, Adgrb1, Or2d2b, Vmn2r120, Or2q1, Or7g35, Mrgprb3, Vmn1r39, Or6c214, Vmn1r208, Or1n1b, Vmn1r202, Or2r11, Mrgpra3, Or5ac25, Agtr2, Or2y12, Or13a26, Tas2r138, Or8g19,
Or1b1, Or10g1, Or8g18, Vmn2r62, Cxcr4, Or5p70, Or4f14d, Or10a2, Or55b3, Or2h2, Or10j2, Mrgprd, Gpr176, Oxtr, Vmn1r91, Or1m1, Or8h9, Or11g25, Or6e1, Vmn2r68, Or51ab3, Or7g26, Or7e174, Or10ak7, Vmn2r95,
Or8b1b, Mc5r, Ramp2, Vmn1r113, Vmn2r43, Or52a20, Or2a51, Or2g25, Vmn1r221, Vmn2r42, Or4l15, Vmn1r149, Or14c39, Vmn1r112, Vmn1r26, Or8g33, Vmn1r32, Or2g1, Vmn2r51, Cxcr1, Vmn2r114, Adgrf5, Or1r1, Pgr15l, Or8h10,
Or6b9, Mrgprb8, Or52b4i, Or2z8, Or2j3, Gm7592, Or2ak4, Or5b107, Or5p68, Vmn2r76, Or5m5, Vmn2r69, Or5p55, Or9s18, Lpar2, Rorb, Or6k6, Or13ae2, Vmn1r25, Or7d11, Or5p52, Vmn1r238, Or4x6, Or6n2, Or5h19,
Or2aj5, Vmn1r84, Or6b1, Or4b12, Or1e1c, Vmn1r183, Brs3, Or10ak11, Taar5, Vmn2r39, Vmn2r17, Or10ag2, Vmn2r41, Or2d3b, Ghsr, Or8w1, Or10s1, Grm1, Or6f2, Sstr3, Tas2r116, Or11h23, Or5m8, Or5d18, Or2t6,
Or8c20, Lhcgr, Taar7b, Or6ae1, Vmn2r81, Rxfp1, Gpr61, Or11g1, Gpr143, Vmn1r151, Or13a19, Or2a54, Or12e1, Or5a1, Or5b12, Or4k2, Or6b3, Ackr2, Kctd16, Or8g53, Adgrl2, Or2ab1, Or7g27, Or51f1e, Or12e8,
Or4p21, Trhr2, Or10j27, Or10a4, Vmn1r167, Or10u3, Or2y1d, Celsr3, Or52n2b, Gpr3, Or5d16, Kctd8, Opn4, Or6z7, Vmn1r62, Vmn1r15, Or4p23, Or5d37, Vmn1r4, Or5d3, Or5t17, Or9i16, Tas2r104, Or13p10, Htr2b,
Inpp5k, Vmn1r222, Or11l3, Or5m11b, Or51a39, Vmn2r59, Tas2r117, Or55b10, Or4p20, Or4a39, Adgrg3, Vmn1r206, Vmn1r226, Vmn1r82, Or6z1, Vmn2r113, Or5an1b, Or10ag53, Or5af1, Or2ag15, Vmn2r7, Or4f14c, Adgrg5, Or52ae9, Taar4,
Or9r3, P2ry12, Or4f58, Or52d13, Vmn1r56, Or5p54, Or2y1b, Or4a67, Or5p58, Or13c3, Or4k51, Ffar3, Or5k14, Or4b13, Or6c2, Or6y1, Or10ad1b, Or8b40, Mrgprb5, Or10ak13, Or6c201, Or3a1d, Or52s1b, Or10d4, Or8b1c,
Sucnr1, Or14a258, Or8g50, Or11j4, Or4a15, Vmn1r114, Or10d1, Or52n2, Or5al5, Or6c206, Or4a76, Or4s2b, Ptger2, Or2y1f, Gpr165, Vmn2r20, Vmn2r5, Or4e5, Or7e177, Hrh2, Or1e29, Drd2, Vmn1r198, Gpr26, Vmn2r26,
Or10g1b, Or4f52, Or4c121, Or5h23, Vmn2r92, Or8b41, Or8u9, Or8b57, Vmn2r129, Or1f19, Vmn1r38, Vmn1r24, Or10g3, Or4c100, Vmn2r1, Or4d10b, Or51f5, Or9g20, Or5d20, Gpr20, Calcr, Mrgprh, Or7g23, Ccr5, Or5b109,
Or8g20, Or8b50, Vmn2r71, Or5d46, Vmn1r176, Vmn2r116, Or10a3, Rrh, Vmn2r44, Pth1r, Or10d4b, Vmn1r225, Or4c31, Ptger4, Or4f53, Mrgpra2a, Gal, P2ry6, Vmn1r220, Or8s16, Gpr52, Or5w12, Hcar1, Or8c10, Or4a79,
Or2n1d, Or4g7, Fpr3, Or5p51, Or7g16, Or5k1, Kctd12b, Or5w1, Or4k41, Or4a27, Or5p66, Or8c13, Vmn1r5, Chrm3, Or1e30, Taar2, Adgre4, Ramp3, Or1ab2, Adgrb2, Vmn1r35, Or4a74, Taar7a, Cxcr6, Or51d1,
Vmn2r108, Opn5, Or6c208, Or5ac15, Tshr, Or2b6, Or6x1, Or1x6, F2rl1, Or5h26, Vmn1r199, Or52b4, Or6k14, Or8b12b, Vmn1r78, Or2ak5, Or5b122, Or1ad8, Or4f6, Taar7f, Or2m12, Vmn1r257, Or8b35, Vmn2r84, Or4c3,
Or1o11, Or10al3, Or5m9b, Or10al7, Gpr31b, Vmn1r207, Or7e168, Mrgprx1, Or1e34, Or11g2, Or52l1, Or2v2, Or3a1c, Or12j3, Agtr1a, Or56b2, Vmn2r70, Sctr, Or14a260, Or52n2c, Or8k33, Or5p56, Ccr1, Grm5, Vmn1r66,
Tas2r113, Or1o3, Or4k47, Or10ak8, Grik3, Or5l13, Or51h5, Vmn1r44, Gpr132, Gpr150, Or8k20, Gpr22, Or51a25, Or4c120, Or51v14, Or4c111, Or5aq7, Gpr162, Or52e19b, Vmn1r196, Gcgr, Htr4, Or4c99, Vmn2r75, Vmn2r34,
Vmn1r209, Bdkrb1, Fpr-rs7, Gpr4, C3ar1, Or5p4, Tm2d1, Or4a72, Or8g17, Gpr153, Or5b111, Or5aq1b, Vmn1r232, Or13p4, Or10j3b, Slc39a9, Vmn1r204, Or5an6, Vmn2r97, Or4k1, Or1ak2, Or5p67, Galr3, Or1e21, Or4c109,
Hcrtr1, Adgra2, Or5l14, Ccr7, Tm2d3, Or5p76, Tas2r109, Or4d6, Vmn1r79, Vmn1r29, Or5m3, Or5b97, Or8k30, Agtr1b, Cnr2, Or1ad1, Lpar5, Or8b38, Or5k1b, Or52d3, Ptgir, Mc1r, Or4f15, Or52a33, Or4e2,
Or2y10, Taar7d, Or8g27, Vmn2r90, Or10p21, Or1e1f, C5ar1, Or12j5, Vmn1r201, Adgre5, Or8b47, Or5m10, Or11h7, Or7g18, Mrgprb2, Or5d35, Vmn2r115, Or52ab2, Or56a5, Or2l13b, Or8k18, Or6b2, Or8g28, Or5b95, Vmn2r6,
F2rl3, Sphk1, Or8g34, Gpr35, Tbxa2r, Mrgprf, Or7e166, Or7g29, Or4p19, Or6c217, Adra1b, Or1j21, S1pr4, Or11a4, Or6c75, Vmn1r2, Gpr87, Or9a2, Or52e8, Or5e1, Or51g1, Prokr2, Or4f54, Or5an11, Or5au1,
Or2ah1, Oxgr1, Or51af1, Vmn1r70, Gpr83, Or4f60, Vmn1r118, Uts2r, Or51a43, Or5an10, Or4p22, Or8k3, Vmn1r175, P2ry13, Or5ak23, Gpr18, Or5bb10, Or14a259, Tas2r140, Or11g26, Or5p81, Tas1r2, Or10h5, Sstr2, Or13n4,
Vmn2r67, Or51l4, Or8k28, S1pr3, Vmn2r73, P2ry10, Or5w10, Nlrp6, Or5k17, Or5ak4, Npy1r, Or56b1, Or8b3, Tas2r105, Or1e26, Or8k16, Htr1b, Adra2c, Vmn1r12, Gpr135, Htr5b, Or2f2, Vmn2r13, Grm3, Or8b8,
Or52z12, Or5ac16, Or13e8, Or5an9, Or8g26, Or8g32, Vmn1r7, Vmn1r23, Or3a1, Or7c70, Or4a80, Vmn2r28, Adgrg6, Or1j19, Or4c123, Or2t46, Vmn1r45, Or2aa1, Or10al2, Or5w22, Or6c212, Or1n1, Gprc5d, Gpr183, Or13a28,
Or10am5, Vmn2r55, Gm14496, Vmn1r200, Or5g25, Glp2r, Or5aq1, Or5i1, Fpr1, Vmn2r107, Ptgfr, Vmn1r188, Or10v1, Aplnr, Vmn2r52, Or1j11, Or13f5, Or5b120, Or2ag13, Or4k38, Or2i1, Vmn2r77, Or2z9, Or10ag60, Or5k15,
Or2ak6, Tas2r107, Or8b53, Or7d9, Htr7, Or5an1c, Or4b1d, Or2a20, Or4c115, Vmn1r205, Or51g2, Htr2a, Vmn2r61, Cx3cr1, Or2a57, Adrb2, Vmn2r82, Vmn1r174, Adgrl1, Or12d15, Or4c108, Or4c11c, Vmn1r171, Or51b4, Or5b3,
Tas2r134, Or4c10, Or52u1, Or4c127, Vmn2r102, Or6c69, Vmn2r110, Vmn1r14, Or5ae2, Or2r2, Vmn1r234, Or5t16, Or5b101, Or10a3n, Or8k40, Or1q1, Adgrb3, Or14c45, Or52h9, Ednra, Grid1, Or2p2, Or13c7c, Or4n5, Tmem116,
Or4c58, Or10z1, Or5g23, Or2d3, Or4q3, Or51a24, Adgrg1, Vmn1r169, Rxfp4, V1ra8, Or4f61, Or6z5, Or4c3d, Or4f62, Calcrl, Gpr82, Or1e33, Or52m1, Or5b99, Tas2r119, Or52a5b, Or5b117, Cmklr2, Or4c102, Or4p18,
Or8b39, Vmn1r16, Gpr173, Gpr27, Or4c105, Vmn1r157, Or6z6

Exact source: GO:0004930
